Organism: Homo sapiens
Source: ChEA3 tissue library, endocrine glands
Content: genes co-expressed with the factor in samples of this tissue

Co-expressed genes (300):
RBM12, UBTD2, USPL1, ETF1, RAD54L, TNPO1, ENTPD7, THAP1, PPP1R15B, NXT2, PWWP2A, TXLNG, RP11-30L15.4, CHD1, PRP4K, MAPK6, CEBPZ, PLAGL2, GNA13, CELF1, FASTKD2, CCNT1, VPS26C, CWC22, ANKRD50,
MOSPD2, NUP98, EIF2A, DNTTIP2, DCAF13, DIPK2A, PALM2AKAP2, URB2, SEC24A, ARCN1, RP3-468K18.6, RBM27, MCFD2, SPRTN, RP11-330C7.3, SHLD2, AFG2B, FEM1C, SPTY2D1, TOPBP1, INTS4, ADORA2B, BCAS2, TTI1, NAA30,
TLK2, SLBP, CNN3, SLC4A10, SRFBP1, KCTD7, LIN54, DESI2, TAF4B, BAGE2, ACTR5, ZNF800, FIGN, CDK5R1, FRMD6, NUP153, MARCHF7, MID1, CLDND1, KLHL15, RFX7, ZNF281, VEZF1, MORF4L2, UHRF2,
TIGD7, ITPRIP, HNRNPA3P9, CDK7, ZBTB10, NXT1, KIF24, XPO4, RCOR1, ZBTB6, VCPKMT, ATG12, KATNA1, BZW1, B3GALT2, CLIC4, GABRQ, RP11-142L4.2, NAP1L4P1, SQSTM1, RP3-509L4.3, ZBTB21, ZNF695, EFNB2, ZC3H15,
PMAIP1, RBM15, PNRC2, RAD51AP1, CSGALNACT2, TNFSF9, ABCD3, HS3ST3A1, NPAT, UTP23, PDP1, MYSM1, ALKBH1, ZBTB34, ABHD2, ADAM17, ZNF670, TRMT61A, VPS18, FASTKD5, ZNF280A, LCORL, SLK, UBE4A, SP4,
SURF4, FHIP2A, DHX15, KIRREL1, ALG2, ZNF644, BRWD3, MEX3C, NUFIP2, ADNP2, RPS6KC1, MORC3, SCML1, RP11-59E19.3, MAPK6P3, TRIM37, PPP3R1, ATG3, IPO7, PI4K2A, E2F3, ZSWIM6, SIRT1, AGFG1, ZNF146,
MAK16, XRN2, DDX20, EPHA5, ZBTB43, AHCTF1, NRAS, WDCP, VBP1, WDR36, ZNF473, RPRD1B, FERMT2, TOR1B, NEMP1, ACSL4, UBA6, HCFC2, CHIC1, ZBTB26, HSPA13, XPO1, RP11-529K1.3, VMA21, OSBPL8,
TENT5A, ULBP3, CBX5P1, TSC22D2, KITLG, RLIM, RP11-18B3.2, B3GNT5, PRNP, GORAB, MCTP1, BACH1, CHORDC1, USP1, UAP1, ZBED6, PHIP, PPP2R2A, FAT1, RP11-235P11.1, C4orf46, GAS2L3, MAPK8, DDX18, RSL24D1,
GEM, MAGEA3, RTL9, ZFR, UFM1, SCYL2, PTBP3, HNRNPA1P68, LRP12, NCOA3, RPS5, PPP1CC, NEU3, ZC3H12C, PRDM8, KLF10, FOXD1, PTAR1, SLC19A2, PLEKHF2, DEK, LIN7C, RP5-1049G16.4, USP36, OCLM,
LPXN, ZNF805, RAB8B, PRKD3, FAM111B, TRIM25, C2orf69, FRMD5, PURB, ZSCAN20, TRIML1, NCS1, NFIL3, ELK1, SYS1, MAT2A, ZNF263, CTBP2P8, BCLAF1, RPSAP52, CEP85L, POLR3D, MAFG, BLZF1, PTPRR,
ZNF654, RNF103-CHMP3, CDKN2AIP, HBP1, CUL4B, REST, USP12, DDX21, CCNT2, PRDM10, PAICSP1, SPAG5, RP11-536L3.4, GLO1, PPP1R12A, C6orf120, RASAL2, MCM2, ZNF189, GCNT7, LRRC40, RACGAP1, SMCR8, DYRK3, MTF1,
OTUD3, TMED7-TICAM2, SLF1, EPG5, PEAK1, ANKRD28, OTULIN, TGIF2-RAB5IF, ARHGAP32, TMED7, RGS2, TNRC6A, DCP2, MMP16, RP11-290L1.4, PDHA1P1, CDK17, SNN, EYA3, NAT10, RASSF8, CCDC18, MAPRE1, POU5F1P5, QSER1

Transcription factor: THAP12 (THAP domain containing 12)
